GO term: L-alanine:2-oxoglutarate transaminase activity
Species: Macaca mulatta
Database: Gene Ontology annotations
Description: Catalysis of the reaction: L-alanine + 2-oxoglutarate = pyruvate + L-glutamate.
Identifier: GO:0004021
Synonyms: L-alanine:2-oxoglutarate aminotransferase activity
Parent terms: is a L-alanine:oxo-acid transaminase activity
Aspect: molecular function
Evidence codes: IEA electronic annotation

Genes annotated directly (2):
- GPT (glutamic--pyruvic transaminase): enables, IEA
- GPT2 (glutamic--pyruvic transaminase 2): enables, IEA
